# ZNF736 (zinc finger protein 736)

Organism: Homo sapiens
Source: ChEA3 tissue library, colon
Content: genes co-expressed with the factor in samples of this tissue

Co-expressed genes (300):
ZNF141, ZNF345, PHC3, CYB5R4, TRIM38, ANKRD44, GANC, UTS2B, HYKK, ALG11, ZNF875, ZNF790, ZNF785, PCBD2, ZNF254, ZNF717, MR1, HERC2P4, ZNF649, REV3L, ZNF701, EFHC1, ZNF605, ZNF396, ZNF568,
ZNF814, ALG14, CCDC141, SGK3, AK9, IGF1, TPTEP1, ZNF571, SLFN12L, CCDC144BP, ZNF573, ZNF529, TTC39B, FOXP1, STPG1, CFLAR, CHST12, ZNF250, ZNF43, NGLY1, DCAF10, ZNF470, SLC25A45, ZNF681, SAR1B,
APOL4, ZC3H6, ZNF808, ZNF585A, INO80C, ZNF595, MDM4, ZNF549, RP3-449O17.1, ZNF321P, ZNF611, ZNF813, IRAK1BP1, STX7, ARL17B, PPP2R2B, ELF2, ATP6V0D2, MBD5, ZBED5, TCEANC2, HINFP, IKZF3, IL23R, CRYBB2P1,
PAAF1, TAMM41, ZNF480, ZNF682, FAM47E, POLR2J3, RRN3P3, ARHGAP15, SCAND2P, XAF1, ZNF880, ZNF891, ZNF626, CD84, POLR1HASP, ZNF429, ZNF675, YAF2, RASGEF1B, MTRFR, FYB2, RNF125, SPN, KMO, ARL11,
ZNF791, ZNF577, AP5S1, PDE4DIP, ATG10, NDUFV3, SHISAL2A, MTARC1, WHAMMP3, SDCCAG8, UEVLD, PTGR3, IL12RB1, TMEM116, HOOK3, USP8, MPLKIP, ASPA, L3MBTL4, ZFP82, APBA3, FGD4, ZNF233, ZNF471, BET1,
MCTP2, MAGI2, CTD-3105H18.18, ARHGEF9, ZNF284, ALPK1, WDFY2, ZNF540, FAM120C, ESR1, ZNF486, C12orf76, SZT2, RP11-705C15.2, ZNF493, TSHR, CTD-2554C21.2, HLA-DQA1, NAALADL2, SPRYD4, PTGIR, RP11-455G16.1, LINC00680, ZNF527, HMBOX1,
DRC8, UNC80, SCML4, SLC27A5, ZNF835, REL, ALG9, INSL6, ZNF525, ZSWIM1, ADARB2, RNPC3, ZNF542P, RP11-255H23.2, ZNF268, XKR5, PLEKHM3, CCR4, ZNF630, OPA3, AC009237.8, ZNF28, PXMP4, CCDC30, SPEF2,
INPP5B, CDKL1, ZFP30, ZMYM6, GK5, SLC47A1, TTPA, CHMP1B2P, DOP1A, SFXN5, HDAC9, SPATA6L, RP11-454P7.3, GOLGA2P11, ZNF774, ZNF93, RP11-9J18.1, RDH16, ZNF333, CHN2, TMEM106A, RP11-484L7.2, ERVW-1, PRDM5, TOGARAM2,
ZNF154, DET1, ZNF850, KLRD1, CRYZL1, SLC25A53, ABCB4, POU5F2, ZNF506, DNAI4, KIF6, SMYD4, KCNB1, TAOK3, ARMCX4, SUGT1, LRCH3, CTD-3006G17.2, CSF2RA, FAM153B, CPEB3, RP11-286N22.8, PPM1K, ESR2, PCDHB11,
CYP46A1, FGF13, KCNE1, ZNF91, STOML1, SLC22A25, FAM221A, KLF8, C2orf92, TIGD1, EPC1, SETDB2, LINS1, ZNF280D, RHEX, EPPIN, UBOX5, MMAA, KCNV1, PDE3B, CARINH, SLC38A6, SYNE1, WHAMMP2, RP1-274L7.4,
SLC30A4, ACSL6, CCDC90B, PKD1L2, ZNF606, ZFP14, AP4S1, PPIL6, MTERF1, AC008072.1, SIDT1, FRRS1L, GTF2IP7, POTEC, WNT2B, KYNU, GRM7, RBM23, MPPED2, RBMS3, NEGR1, RP5-1000K24.2, NABP1, MITD1, HNRNPA1P54,
MGAT4C, NFX1, GADL1, ZDHHC15, CATSPERG, CFAP69, RP11-153M7.3, SLFN13, ZNF200, OR7D2, FBXO15, ZNF619, ZNF44, SSTR2, RP11-849H4.2, RASEF, ZNF383, KIR3DX1, DELEC1, AKR1B15, PROSER3, RP11-44F14.1, HYDIN, HRH4, CDKL5
